age related macular degeneration 14
Rattus norvegicus, Rat Genome Database disease ontology annotations

An age related macular degeneration associated with variation at or near the C2 and CFB genes on chromosome 6p21.

Identifier: DOID:0110026
Synonyms: ARMD14
Parent terms: is a age related macular degeneration
Evidence codes: ISO sequence orthology

Genes annotated directly (4):
- Fbln5 (fibulin 5): ISO from ClinVar PMID:15269314
- Cfb (complement factor B): ISO from ClinVar PMID:20108004 | susceptibility, ISO from OMIM
- Abca4 (ATP binding cassette subfamily A member 4): ISO from ClinVar PMID:10090887
- C2 (complement C2): ISO from OMIM; ISO from ClinVar PMID:17576681
